mesangial cell
Homo sapiens, TISSUES (Jensen lab), knowledge channel; confidence from 1 to 5

Cell found within the glomerular lobules of mammalian kidney, where they serve as structural supports, may regulate blood flow, are phagocytic, and may act as accessory cells, presenting antigen in immune responses.

Identifier: BTO:0000853
Parent terms: part of mesangium
Aspect: BrendaTissueOBO

Genes annotated directly: confidence 4, UniProtKB-RC (23):
- H0YN99_HUMAN
- PGM1 (phosphoglucomutase 1)
- XRN1 (5'-3' exoribonuclease 1)
- ZFHX4 (zinc finger homeobox 4)
- DIAPH3 (diaphanous related formin 3)
- SERPINB7 (serpin family B member 7)
- P2RX5 (purinergic receptor P2X 5)
- DOCK7 (dedicator of cytokinesis 7)
- SLC30A4 (solute carrier family 30 member 4)
- C1orf198 (chromosome 1 open reading frame 198)
- SLCO3A1 (solute carrier organic anion transporter family member 3A1)
- ARHGAP5 (Rho GTPase activating protein 5)
- ATP6AP2 (ATPase H+ transporting accessory protein 2)
- NAA60 (N-alpha-acetyltransferase 60, NatF catalytic subunit)
- WNT5A (Wnt family member 5A)
- ARHGEF10L (Rho guanine nucleotide exchange factor 10 like)
- TRIM46 (tripartite motif containing 46)
- OSTC (oligosaccharyltransferase complex non-catalytic subunit)
- SLC16A4 (solute carrier family 16 member 4)
- ELAPOR2 (endosome-lysosome associated apoptosis and autophagy regulator family member 2)
- AQP1 (aquaporin 1 (Colton blood group))
- WDR81 (WD repeat domain 81)
- PLAU (plasminogen activator, urokinase)
